Cytokine deficiency
Homo sapiens, Enrichr library Rare Diseases GeneRIF ARCHS4 Predictions

Set type: genes associated with a disease
Resource: https://www.ncbi.nlm.nih.gov/gene/about-generif

Genes (200):
ACSL1, ADA2, ADAM8, ADCY7, ADGRE2, ADGRE5, ADORA2A, AMPD3, AOAH, AP5B1, APOBR, AQP9, ARAP1, ARHGAP27, ARHGAP30, ARHGAP45, ARRB2, BCL3, C5AR1, CASP5, CCR1, CCR5, CCRL2, CD274, CD4,
CD40, CD53, CD68, CDC42SE1, CEBPB, CHST11, CHST15, CLEC4E, CMPK2, CSF2RB, CTSS, CTSZ, CYBB, CYTH1, CYTH4, DDX60L, DHX58, DOCK2, DTX3L, EFHD2, EHBP1L1, EHD1, ELF4, ELL, EMILIN2,
EPSTI1, FCGRT, FGR, FMNL1, FOSL2, GBP2, GMIP, GNAI2, GPR132, GPR84, GPSM3, GRAMD1A, GRN, HCK, HCLS1, HELZ2, HK3, HLA-A, HLA-B, HLA-E, ICAM1, IFIH1, IFIT3, IFNGR2, IL10RA,
IL17RA, IL1RN, IL4R, IL6R, IRAK2, IRF1, IRF5, IRF7, ISG20, ITGAM, ITGAX, LAPTM5, LCP1, LCP2, LGALS9, LILRA6, LILRB1, LILRB2, LILRB3, LILRB4, LITAF, LYN, MAN2B1, MAPKAPK2, MCL1,
MGAT1, MMP19, MOB3C, MPEG1, MSC, MX2, MYO1F, MYO1G, MYO9B, N4BP1, NADK, NCF1, NCF1B, NCF1C, NCF2, NCKAP1L, NFKB1, NFKB2, NFKBIE, NINJ1, NLRC5, NOD2, NPL, OAS1, OAS2,
OASL, OGFR, OSCAR, PARP10, PARP12, PARP14, PFKFB3, PIK3AP1, PIK3R5, PILRA, PIM3, PLAUR, PLCB2, PLEKHO1, PLEKHO2, PML, PPP1R18, PRKCD, PSAP, PTAFR, PTGS2, PTPN1, RAPGEF1, RASSF5, RELB,
RHOG, RIN3, RNF149, RNF19B, RPS6KA1, SBNO2, SECTM1, SH3BP1, SIGLEC1, SIGLEC9, SIRPA, SLAMF7, SLC15A3, SLC43A2, SMAP2, SOCS3, SOD2, SPI1, SQOR, STAT5A, STAT6, STK40, STX11, STXBP2, TAP1,
TCIRG1, TGFB1, THEMIS2, TICAM1, TLR2, TLR4, TLR8, TMEM127, TNF, TNFAIP2, TNFAIP8, TNFRSF14, TNFRSF1B, TNIP1, TOM1, TRAF1, TRIM25, TYMP, UNC93B1, VASP, VAV1, WAS, WIPF1, ZC3H12A, ZNFX1
